Organism: Mus musculus
Source: CellMarker 2.0
Tissue: Spinal cord
Condition: normal

Marker genes (1):
- Col1a1 (collagen, type I, alpha 1): review (PMID 34132743)

Cell type: Fibroblast, Spinal cord
Cell Ontology: CL:0000057
Papers: Single-cell analysis of the cellular heterogeneity and interactions in the injured mouse spinal cord. The Journal of experimental medicine 2021 (PMID 34132743)
